Organism: Caenorhabditis elegans
Source: WormEnrichr library GO Biological Process AutoRIF
Set type: genes linked to the term through PubMed papers that mention both

Genes (19):
- arl-1 (ADP-ribosylation factor-like protein 1)
- blmp-1 (B lymphocyte-induced maturation protein 1 homolog)
- cdc-42 (Cell division control protein 42 homolog)
- daf-4 (Cell surface receptor daf-4;Serine/threonine-protein kinase receptor;receptor protein serine/threonine kinase)
- dmd-3 (Doublesex- and mab-3-related transcription factor dmd-3)
- egl-18 (Putative transcription factor egl-18)
- elt-6 (Transcription factor elt-6)
- mab-3 (Protein male abnormal 3)
- nhr-25 (Nuclear hormone receptor family member nhr-25)
- nmy-1 (Myosin-11)
- nmy-2 (Myosin-11)
- nob-1 (Homeobox protein nob-1)
- php-3 (Homeobox protein php-3)
- rme-8 (J domain-containing protein)
- tlp-1 (Zinc finger protein tlp-1)
- tra-1 (Sex-determining transformer protein 1)
- unc-129 (BMP-like protein unc-129)
- unc-130 (Forkhead box protein unc-130)
- unc-6 (Netrin unc-6)

Set: nematode male tail tip morphogenesis (GO:0045138)
